# Creatine Deficiency, X-Linked

Organism: Homo sapiens
Source: Harmonizome dataset DisGeNET Gene-Disease Associations
Set type: disease
Association: gene-disease associations curated from genetic association studies
Measurement: genetic association by data aggregation from genome-wide association and other genetic association studies

Genes (10):
- ABCG2 (ATP binding cassette subfamily G member 2 (JR blood group))
- BCAP31 (B cell receptor associated protein 31)
- CALCR (calcitonin receptor)
- CALR (calreticulin)
- DLG3 (discs large MAGUK scaffold protein 3)
- GAMT (guanidinoacetate N-methyltransferase)
- GATM (glycine amidinotransferase)
- PNCK (pregnancy up-regulated nonubiquitous CaM kinase)
- POU3F3 (POU class 3 homeobox 3)
- SLC6A8 (solute carrier family 6 member 8)

Link: https://www.disgenet.org/browser/0/1/0/C1845862
